# Klf4 (Kruppel-like transcription factor 4 (gut))

Organism: Mus musculus
Source: TransmiR v3, literature

Activated microRNAs (1):
- mmu-mir-182: HL-1, Luciferase reporter assay; PMID 31686119

Repressed microRNAs (1):
- mmu-mir-143: PMID 23430263
